HOXB5 (homeobox B5)
Homo sapiens, ChEA3 tissue library, urinary

Content: genes co-expressed with the factor in samples of this tissue

Co-expressed genes (300):
HOXB6, PAX2, HOXD9, HOXC6, REC8, HOXC5, COL9A2, HOXA5, ZSCAN1, UNCX, ARHGAP33, PABPN1, B4GALNT4, C20orf96, MIB2, MMP23B, CDH24, PLPPR3, ANO8, AKAP8L, ATAT1, HOXD10, SCX, UBALD1, HOXC4,
ECEL1, SHISA8, COL13A1, HOXD4, FGF17, HEXD, PTOV1, SIX5, HOXC8, EYA1, PCBP4, FBN3, CNTFR, AGER, TSPOAP1, PIANP, PLA2G4B, GABBR1, HOXC9, CRTC1, HOXA2, TRPM5, CCDC154, GPR173, AC009336.19,
IP6K2, HOXA3, MAGED4B, EVL, SIX2, HOXB3, RHPN1, HOXA4, ST8SIA2, SHD, AL513523.1, AL513523.2, HOXC10, NNAT, COL9A1, BGLAP, NOVA1, RP11-213G2.5, SSBP3, MATCAP1, ATXN7L2, MEOX1, H2BW2, ELAVL4, PRRT2,
PCED1A, LPAR2, LUC7L, PTMS, SHC2, PLEKHG4B, MDK, HOXB4, C1QTNF4, PRR36, IZUMO4, DMPK, LUC7L3, TMEM178A, CDK10, NR2F1, RP11-57G22.1, SRF, MSI1, BRSK1, ATN1, GTF2IRD1, KCNN1, SYNGAP1, CHRNA7,
EBF4, DTX3, SSBP4, RP11-129O7.2, TNFRSF25, SOBP, CLASRP, SPPL2B, RP11-231C14.4, CCDC74B, OR51A7, PRSS50, RTL5, MEX3A, TTC28, UPF3A, COL2A1, SMARCD3, OR51A3P, GIGYF1, SLIT1, ROR2, LYPD1, ATG4B, COL26A1,
ARGLU1, CITED1, BMPER, WASH2P, CTD-2521M24.13, AUTS2, SLC22A17, UNK, GNB3, BCL7A, MAP2K7, RP11-261B23.2, SPSB3, DLG4, ZNF827, TSC2, EFS, RP11-1212A22.4, ULK1, CDH20, FAM193B, MEF2B, LRCH4, SCNN1D, CACNB3,
YJU2B, PACS2, RRP7BP, SEPTIN6, OR52R1, NUP58P1, CASP9, ACIN1, EGFL8, BAHCC1, TRABD2B, CES5AP1, HOXD11, RP11-524C21.1, PLEKHG2, SOCS5P2, CCT8L1P, FO538757.1, CACNB1, NPIPB11, NPAS4, ETV4, CROCC, MRPS21P7, CYTH2,
MAMSTR, NSUN5P2, ITGA8, PCDHGC3, OR6V1, USP42, DMRT3, NPIPA1, C2CD4C, CTXN1, ADGRL1, COL11A2, DISP3, NPIPP1, RTF1, PCDH15, JUND, MPHOSPH8, FTH1P6, CTC-563A5.4, RP13-395E19.4, FIZ1, ZNF362, SAMD11, ELOBP4,
RBM25, GDNF, WASHC1, DENND6B, ANKRD11, NR2F2, CTD-3018O17.5, RNF44, ZNF821, ZSCAN18, PDCD7, LRRIQ1, CCNL2, PI4KAP2, WASH3P, GGA1, NPIPA7, RP11-407N8.4, MXD3, ADM5, SNRNP70, IL11RA, RP11-579O24.1, FAM156B, PILRB,
STOX2, UNC5B, TRIM45, TCF7L1, ZNF385C, TGIF2, CDK11A, KMT5C, KCNH2, CHRNA1, KLHL14, TEAD2, INTS15, TMEM100, DYNC2I1, CDK11B, ZNF423, SMO, AC138969.4, SRRT, LENG8, IQCN, RPS15AP6, VN1R1, ADAMTS13,
PNISR, PNKP, RP13-608F4.5, ZMAT4, CDH15, MMP26, FOXC2, GAL3ST3, CEP164, GAPDHP66, SH2B1, CHKB, RPS27P25, RSPO1, HOXB8, CPAMD8, CH17-5A7.1, UNC5C, CHST1, BRICD5, MEIS2, RP11-261B23.1, CTD-2369P2.12, DDAH2, SPSB4,
MZF1, PHF1, IFT140, NLGN2, IKZF4, CCDC88C, DPYSL4, LCAT, KB-1269D1.8, CDK3, TRDN, RP11-248J23.5, CENPT, BICRA, RP11-129I12.3, RPS26P11, KNDC1, PI4KAP1, RABL2A, RFX1, BOC, WT1, CDK5RAP3, APBB3, CACNA1H
